Organism: Homo sapiens
Source: Enrichr library Orphanet Augmented 2021
Set type: genes associated with a disease
Resource: http://www.orphadata.org/

Genes (101):
ABI2, ACYP2, AK5, AMER2, AMN1, AP1M1, AP3B2, AP4S1, ARHGEF9, ASB3, ATCAY, BBIP1, BCAS4, BRD3OS, C12orf76, C2orf81, CACNA1A, CACNG2, CACNG8, CAMTA1, CDH18, CDKL5, CDS2, CEP126, CHST12,
CNGB1, CREG2, CSTPP1, CYP46A1, DDX25, DGCR5, DISP2, DNAH10OS, DNAL1, DNM3, DPP6, EML6, FRRS1L, FTO, GABRA1, GALNT9, GNB5, GPM6A, GPR137C, HECW1, HTR5A, ICA1L, IDS, KCNB1, KCNC2,
KCNJ6, KCNK3, KHDC1, KIF3A, KSR2, MCF2L2, MGAT4C, MTRFR, MYO5A, MYT1L, NALCN, NAPB, NAPG, NDST3, NEGR1, NEUROD2, NIPAL3, NPFFR1, NXPE3, OPRD1, OR2L13, PCDH9, PCNX2, PEX5L, PPP2R2B,
RAB30, RBFOX3, RIMS2, SCAI, SCD5, SCN3B, SEMA4F, SEPTIN7, SLC24A2, SLC2A11, SLC7A14, SNTG1, SVOP, SYT16, TMEM130, TNR, TRAPPC2, UNC13C, UNC80, WHAMMP2, WHAMMP3, XKR4, ZC3H12B, ZNF365, ZNF382,
ZNF483

Set: GNB5-related intellectual disability-cardiac arrhythmia syndrome ORPHA:542306
